GO term: ABC-type transporter activity
Species: Schizosaccharomyces pombe
Database: Gene Ontology annotations
Description: Primary active transporter characterized by two nucleotide-binding domains and two transmembrane domains. Uses the energy generated from ATP hydrolysis to drive the transport of a substance across a membrane.
Identifier: GO:0140359
Synonyms: ABC transporter; ABC-type efflux permease activity; ABC-type efflux porter activity; ABC-type transmembrane transporter activity; ABC-type uptake permease activity; ATP binding cassette transporter
Parent terms: is a ATPase-coupled transmembrane transporter activity
Child terms with annotated genes: ABC-type xenobiotic transporter activity (3); ABC-type manganese transporter activity (1); ABC-type oligopeptide transporter activity (2); ABC-type heme transporter activity (1); ABC-type phytochelatin transporter activity (2); ABC-type iron-sulfur cluster transporter activity (1)
Aspect: molecular function
Evidence codes: IBA biological aspect of ancestor; IEA electronic annotation

Genes annotated directly: enables, IEA (7):
pmd1, atm1, mdl1, bfr1, pdr1, hmt1, mam1

Genes annotated directly: enables, IEA; IBA (4):
- abc3 (multi drug resistance-associated protein abc3)
- abc2 (ATP-binding cassette glutathione S-conjugate transporter Abc2)
- abc4 (vacuolar phytochelatin and glutathione S-conjugate ABC family transmembrane transporter Abc4)
- abc1 (ABC transmembrane transporter Abc1/Ybt1)

Further genes annotated to more specific terms (1):
- pmr1 (P-type calcium transport ATPase Pmr1)
